# social phobia

Organism: Homo sapiens
Source: Alliance of Genome Resources disease annotations
Evidence codes: IAGP association of genotype and phenotype

A phobic disorder that involves social anxiety occurring only in specific public or social situations, interactions with others or being evaluated or scrutinized by other people.

Associated genes (1):
- CNTNAP2 (contactin associated protein 2): implicated, IAGP PMID:21193173

Identifier: DOID:11257
Synonyms: social anxiety disorder; social anxiety disorders; social evaluation fear; social evaluation phobia; social phobias; sociophobia
Parent terms: is a phobic disorder
